microRNA set: Mfsd4b5
Species: Mus musculus
Database: miEAA, miRTarBase mature

microRNAs (18):
mmu-miR-466m-3p, mmu-miR-466n-5p, mmu-miR-669m-5p, mmu-miR-466m-5p, mmu-miR-466j, mmu-miR-466a-5p, mmu-miR-692, mmu-miR-466h-5p, mmu-miR-466e-5p, mmu-miR-207, mmu-miR-3103-3p, mmu-miR-466o-3p, mmu-miR-466p-5p, mmu-miR-329-3p, mmu-miR-1187, mmu-miR-669h-5p, mmu-miR-362-3p, mmu-miR-3473c
